# EKVX

Organism: Homo sapiens
Source: Enrichr library NCI-60 Cancer Cell Lines
Set type: genes highly expressed in a cancer cell line relative to other lines
Resource: http://biogps.org/downloads/

Genes (219):
ATP11A MYO1E TFPI2 FGG IFNGR1 FGFR2 MKKS MYCBP SSH3 ELOVL1 MAGEA8 TPGS2 PGAP2 UBE2Q1 ATM NDUFC2 PPCS RNPEPL1 ATP6V0B KLHL27 BOLA1 H2BC6 PPP1CA CRIP1 PBX1
FGB S100A9 FAM168A ANKRD49 TOP3B UNC93B1 SLC25A44 PF4 CTAG2 MRE11 ATP2A2 NR3C1 CLN6 HPGD HIPK3 PCDHB8 PSMD4 MAGEA4 PON2 MAGEA10 ENSA GAL3ST1 PANX1 LY6G5C LOC100289420
CLCF1 S100A11 SDF2L1 NDUFC1 CD24 IFT70A SCMH1 SS18 GPR137 CIB2 KLHL22 ANXA4 CNNM2 PIP5K1A EPB41L1 JTB IVL H2BC9 PIGZ TOP6BL PARD3 PLEKHG3 RNF115 ARNT RNFT2
BCL7C RHOD CENPE GPR37 REX1BD DTYMK PDE8A PON3 PTEN NRSN2 NFYC ACAT1 C1orf50 BCR DNAJB2 TCIRG1 IPO8 KCTD14 SYT17 LPCAT3 ERI3 TCHH SOCS6 NMB PPBP
PAAF1 PEG10 FKBPL CXCL5 PER2 FLRT3 H2AC11 NDC1 RBM4 PPM1F CTSV VPS72 NDUFV1 RHOV ILF2 YIPF1 DIRAS3 PRSS23 TLE2 AAMDC RAB13 BARX1 CLSTN3 ABCB8 INTS3
OIP5 PTGES S100A10 CD46 NRDC ALDH3B2 CA3 PI4KB DAPK1 MORC4 SLC22A5 KIF2C CYP24A1 SLC39A1 KIF4A CDH3 LGSN EFNA4 EFNA1 C2CD3 OPN3 ME3 ARAP1 ZMPSTE24 SEPTIN2
RBM8A WDFY3 PAFAH2 PTP4A1 H2AC8 KMT5B MRTFA FGA KDM2A OSMR FOXJ3 APH1A CDK2AP2 GLT8D2 H2BC4 DMBT1 DSG2 PRUNE1 LRP5 H1-2 ZFYVE9 PPP1R3C ARSL RDX NFKB2
RAB6A POLR3C ZDHHC24 SZT2 CD14 VPS45 KCNK3 CUL5 NDUFS8 BANF1 TM9SF1 P2RY6 SMAD2 MMP7 GPD1L SPRR3 MAGEA1 TSPYL5 FPGT HSPA2 ECHDC2 ALDH3B1 S100A8 POLD3 PITPNM1
THBD PPP6R3 KRT8 MAGEA5P SF3B4 H2BC12L ALG8 SEC61A2 GSTP1 C11orf24 SLC27A2 NAB1 CERS2 TYMP CHD1L C3 DGCR2 LRRC23 SLC39A9
